IRAMPANEL
Homo sapiens, Probes & Drugs

Targets (14):
- SCN9A (sodium voltage-gated channel alpha subunit 9): blocker; drug target
- GRIA1 (glutamate ionotropic receptor AMPA type subunit 1): antagonist; drug target
- SCN4A (sodium voltage-gated channel alpha subunit 4): blocker; drug target
- SCN2A (sodium voltage-gated channel alpha subunit 2): blocker; drug target
- SCN1A (sodium voltage-gated channel alpha subunit 1): blocker; drug target
- GRIA4 (glutamate ionotropic receptor AMPA type subunit 4): antagonist; drug target
- GRIA3 (glutamate ionotropic receptor AMPA type subunit 3): antagonist; drug target
- SCN5A (sodium voltage-gated channel alpha subunit 5): blocker; drug target
- SCN8A (sodium voltage-gated channel alpha subunit 8): blocker; drug target
- SCN3A (sodium voltage-gated channel alpha subunit 3): blocker; drug target
- SCN10A (sodium voltage-gated channel alpha subunit 10): blocker; drug target
- GRIA2 (glutamate ionotropic receptor AMPA type subunit 2): antagonist; drug target
- SCN7A (sodium voltage-gated channel alpha subunit 7): blocker; drug target
- SCN11A (sodium voltage-gated channel alpha subunit 11): blocker; drug target
